# L-valine biosynthetic process

Organism: Arabidopsis thaliana
Source: Gene Ontology annotations
Aspect: biological process
Evidence codes: IBA biological aspect of ancestor; IDA direct assay; IEA electronic annotation; IGI genetic interaction; IMP mutant phenotype

The chemical reactions and pathways resulting in the formation of valine, 2-amino-3-methylbutanoic acid.

Genes annotated directly (4):
- VAT1 (VALINE-TOLERANT 1): acts upstream of or within, IMP PMID:28388946; IGI with MAML-4 PMID:28522547 | involved in, IBA; IEA
- AT2G31810 (ACT domain-containing small subunit of acetolactate synthase protein): acts upstream of or within, IGI with VAT1 PMID:28522547; IMP PMID:28522547 | involved in, IBA; IEA
- CSR1 (chlorsulfuron/imidazolinone resistant 1): acts upstream of or within, IDA PMID:28522547 | involved in, IBA; IEA
- AT3G58610 (ketol-acid reductoisomerase): involved in, IBA; IEA

Genes annotated directly: involved in, IEA (5):
AT1G50110, BCAT-2, AT3G23940, ATBCAT-5, BCAT3

Identifier: GO:0009099
Synonyms: valine anabolism; valine biosynthesis; valine formation; valine synthesis
Parent terms: is a pyruvate family amino acid biosynthetic process; is a branched-chain amino acid biosynthetic process
